microRNA set: NOLC1
Species: Homo sapiens
Database: miEAA, NPInter mature

microRNAs (65):
- hsa-miR-1185-5p
- hsa-miR-1244
- hsa-miR-1253
- hsa-miR-1265
- hsa-miR-1277-3p
- hsa-miR-1305
- hsa-miR-1323
- hsa-miR-143-3p
- hsa-miR-148a-3p
- hsa-miR-148b-3p
- hsa-miR-183-3p
- hsa-miR-190a-5p
- hsa-miR-190b-5p
- hsa-miR-1910-5p
- hsa-miR-197-3p
- hsa-miR-203a-3p
- hsa-miR-204-5p
- hsa-miR-211-5p
- hsa-miR-2116-3p
- hsa-miR-2117
- hsa-miR-27a-3p
- hsa-miR-27b-3p
- hsa-miR-300
- hsa-miR-302a-3p
- hsa-miR-3120-3p
- hsa-miR-3123
- hsa-miR-3138
- hsa-miR-3143
- hsa-miR-3173-3p
- hsa-miR-3183
- hsa-miR-32-3p
- hsa-miR-3202
- hsa-miR-324-3p
- hsa-miR-365a-3p
- hsa-miR-367-3p
- hsa-miR-371a-3p
- hsa-miR-373-3p
- hsa-miR-378a-5p
- hsa-miR-381-3p
- hsa-miR-382-3p
- hsa-miR-421
- hsa-miR-4273
- hsa-miR-448
- hsa-miR-511-5p
- hsa-miR-512-3p
- hsa-miR-519a-3p
- hsa-miR-519b-3p
- hsa-miR-519c-3p
- hsa-miR-543
- hsa-miR-545-3p
- hsa-miR-548n
- hsa-miR-548o-3p
- hsa-miR-548x-3p
- hsa-miR-561-3p
- hsa-miR-583
- hsa-miR-586
- hsa-miR-590-3p
- hsa-miR-615-3p
- hsa-miR-616-3p
- hsa-miR-623
- hsa-miR-664a-3p
- hsa-miR-888-3p
- hsa-miR-92b-3p
- hsa-miR-936
- hsa-miR-938
